Relations of Homo sapiens B3GNT5 in curated interaction databases, through Pathway Commons

B3GNT5 interacts with CBX7 (IntAct/BioGRID) [PMID 21988832]; CRNN (BioGRID) [PMID 33961781]; DCDC2 (IntAct/BioGRID) [PMID 32296183]; DDX39A (BioGRID) [PMID 32393512]; RIGI (BioGRID) [PMID 32513696].